Organism: Homo sapiens
Source: DISEASES (Jensen lab), knowledge channel; confidence from 1 to 5

Genes annotated directly (2):
- HSD17B3 (hydroxysteroid 17-beta dehydrogenase 3): confidence 5, MedlinePlus | confidence 4, UniProtKB-KW
- AR (androgen receptor): confidence 5, MedlinePlus | confidence 4, UniProtKB-KW

Genes annotated directly: confidence 4, UniProtKB-KW (5):
SRD5A2 NR3C1 AMHR2 AMH CYP19A1

Genes annotated directly: confidence 5, MedlinePlus (16):
- CBX2 (chromobox 2)
- DHH (desert hedgehog signaling molecule)
- DHX37 (DEAH-box helicase 37)
- DMRT1 (doublesex and mab-3 related transcription factor 1)
- FTHL17 (ferritin heavy chain like 17)
- LHCGR (luteinizing hormone/choriogonadotropin receptor)
- MAP3K1 (mitogen-activated protein kinase kinase kinase 1)
- NR0B1 (nuclear receptor subfamily 0 group B member 1)
- NR5A1 (nuclear receptor subfamily 5 group A member 1)
- SHOX (SHOX homeobox)
- SOX3 (SRY-box transcription factor 3)
- SOX9 (SRY-box transcription factor 9)
- SRY (sex determining region Y)
- WNT4 (Wnt family member 4)
- WT1 (WT1 transcription factor)
- ZFPM2 (zinc finger protein, FOG family member 2)

Further genes annotated to more specific terms (44):
- ANOS1 (anosmin 1)
- AXL (AXL receptor tyrosine kinase)
- BDNF (brain derived neurotrophic factor)
- CCDC141 (coiled-coil domain containing 141)
- CHD7 (chromodomain helicase DNA binding protein 7)
- CLPP (caseinolytic mitochondrial matrix peptidase proteolytic subunit)
- CPE (carboxypeptidase E)
- DMXL2 (Dmx like 2)
- DUSP6 (dual specificity phosphatase 6)
- FEZF1 (FEZ family zinc finger 1)
- FGF17 (fibroblast growth factor 17)
- FGF8 (fibroblast growth factor 8)
- FGFR1 (fibroblast growth factor receptor 1)
- FLRT3 (fibronectin leucine rich transmembrane protein 3)
- FSHB (follicle stimulating hormone subunit beta)
- GNRH1 (gonadotropin releasing hormone 1)
- GNRHR (gonadotropin releasing hormone receptor)
- HARS2 (histidyl-tRNA synthetase 2, mitochondrial)
- HS6ST1 (heparan sulfate 6-O-sulfotransferase 1)
- HSD17B4 (hydroxysteroid 17-beta dehydrogenase 4)
- IL17RD (interleukin 17 receptor D)
- KISS1 (KiSS-1 metastasis suppressor)
- KISS1R (KISS1 receptor)
- LARS2 (leucyl-tRNA synthetase 2, mitochondrial)
- LHB (luteinizing hormone subunit beta)
- NDNF (neuron derived neurotrophic factor)
- NHLH2 (nescient helix-loop-helix 2)
- NSMF (NMDA receptor synaptonuclear signaling and neuronal migration factor)
- PAX6 (paired box 6)
- PNPLA6 (patatin like domain 6, lysophospholipase)
- PRDM13 (PR/SET domain 13)
- PROK2 (prokineticin 2)
- PROKR2 (prokineticin receptor 2)
- RNF216 (ring finger protein 216)
- SEMA3A (semaphorin 3A)
- SEMA7A (semaphorin 7A (JohnMiltonHagen blood group))
- SMCHD1 (structural maintenance of chromosomes flexible hinge domain containing 1)
- SOX10 (SRY-box transcription factor 10)
- SPRY4 (sprouty RTK signaling antagonist 4)
- TAC3 (tachykinin precursor 3)
- TACR3 (tachykinin receptor 3)
- TCF12 (transcription factor 12)
- TWNK (twinkle mtDNA helicase)
- WDR11 (WD repeat domain 11)

Term: disorder of sexual development
A gonadal disease that is characterized by atypical development of chromosomal, gonadal, or anatomic sex.
Identifier: DOID:1923
Synonyms: ambiguous genitalia; disorder of sexual differentiation; Disorders of Sex Development; disorders of sexual development; genital ambiguities; Genital Ambiguity
Parent terms: is a gonadal disease; is a Urogenital Abnormalities
Child terms with annotated genes: Mullerian aplasia and hyperandrogenism (1); hyperandrogenism (1); gynecomastia (3); gonadal dysgenesis (19); pseudohermaphroditism (9); androgen insensitivity syndrome (1); Adrenogenital Syndrome (1); Sex Chromosome Disorders of Sex Development (34); 46, XY Disorders of Sex Development (42); 46, XX Disorders of Sex Development (6)
